Arteriovenous Fistula
Mus musculus, Rat Genome Database disease ontology annotations

An abnormal direct communication between an artery and a vein without passing through the CAPILLARIES. An A-V fistula usually leads to the formation of a dilated sac-like connection, arteriovenous aneurysm. The locations and size of the shunts determine the degree of effects on the cardiovascular functions such as BLOOD PRESSURE and HEART RATE.

Identifier: DOID:9005605
Synonyms: Arteriovenous Aneurysm; Arteriovenous Fistulas
Parent terms: is a arteriovenous malformation; is a Vascular Fistula
Child terms with annotated genes: Angiokeratoma Corporis Diffusum with Arteriovenous Fistulas (1)
Evidence codes: IDA direct assay; ISO sequence orthology

Genes annotated directly (14):
- Col1a1 (collagen, type I, alpha 1): ISO PMID:16428894
- Nos3 (nitric oxide synthase 3, endothelial cell): ISO PMID:17344190
- Rbp4 (retinol binding protein 4, plasma): exacerbates, ISO PMID:33556944
- Angpt2 (angiopoietin 2): ISO PMID:18692629
- Arrb2 (arrestin, beta 2): ISO PMID:22015551
- Mmp2 (matrix metallopeptidase 2): ISO PMID:17398390 | treatment, IDA PMID:23924957
- Timp4 (tissue inhibitor of metalloproteinase 4): ISO PMID:17398390
- Vegfa (vascular endothelial growth factor A): ISO PMID:10541235; ISO PMID:24626343
- Ace (angiotensin I converting enzyme): ISO PMID:22768235 | treatment, ISO PMID:8386093
- Mmp9 (matrix metallopeptidase 9): ISO PMID:17398390 | treatment, IDA PMID:23924957
- Fgf2 (fibroblast growth factor 2): ISO PMID:10541235
- Arrb1 (arrestin, beta 1): ISO PMID:22015551
- Des (desmin): ISO PMID:10591032
- Ackr1 (atypical chemokine receptor 1): ISO PMID:24429330

Further genes annotated to more specific terms (1):
Krit1
